# Congenital generalized lipodystrophy ORPHA:528

Organism: Homo sapiens
Source: Enrichr library Orphanet Augmented 2021
Set type: genes associated with a disease
Resource: http://www.orphadata.org/

Genes (106):
- BSCL2 (BSCL2 lipid droplet biogenesis associated, seipin)
- S100A10 (S100 calcium binding protein A10)
- F3 (coagulation factor III, tissue factor)
- ABCC3 (ATP binding cassette subfamily C member 3)
- GPR39 (G protein-coupled receptor 39)
- EPS8 (EGFR pathway substrate 8, signaling adaptor)
- EHD2 (EH domain containing 2)
- MAP3K6 (mitogen-activated protein kinase kinase kinase 6)
- TST (thiosulfate sulfurtransferase)
- SPR (sepiapterin reductase)
- GRN (granulin precursor)
- LAMB2 (laminin subunit beta 2)
- TSPO (translocator protein)
- TIMP1 (TIMP metallopeptidase inhibitor 1)
- S100A13 (S100 calcium binding protein A13)
- CLDN23 (claudin 23)
- TNFRSF1A (TNF receptor superfamily member 1A)
- TM4SF1 (transmembrane 4 L six family member 1)
- SLC67A1-AS (SLC67A1 antisense RNA)
- ADIRF (adipogenesis regulatory factor)
- PPARG (peroxisome proliferator activated receptor gamma)
- S100A3 (S100 calcium binding protein A3)
- FSTL3 (follistatin like 3)
- NIBAN2 (niban apoptosis regulator 2)
- LTBR (lymphotoxin beta receptor)
- SAA1 (serum amyloid A1)
- IL17RC (interleukin 17 receptor C)
- ANGPTL4 (angiopoietin like 4)
- SERPINB6 (serpin family B member 6)
- CD151 (CD151 molecule (Raph blood group))
- CAVIN1 (caveolae associated protein 1)
- S100A11 (S100 calcium binding protein A11)
- IFITM3 (interferon induced transmembrane protein 3)
- MGLL (monoglyceride lipase)
- GPRC5A (G protein-coupled receptor class C group 5 member A)
- LGALS3BP (galectin 3 binding protein)
- CTSL (cathepsin L)
- BCAP31 (B cell receptor associated protein 31)
- PXDC1 (PX domain containing 1)
- CD63 (CD63 molecule)
- CAVIN3 (caveolae associated protein 3)
- RRAS (RAS related)
- S100A6 (S100 calcium binding protein A6)
- C1R (complement C1r)
- ANXA4 (annexin A4)
- STBD1 (starch binding domain 1)
- CD9 (CD9 molecule)
- CTSA (cathepsin A)
- HTRA1 (HtrA serine peptidase 1)
- SRPX2 (sushi repeat containing protein X-linked 2)
- CTSB (cathepsin B)
- SPSB1 (splA/ryanodine receptor domain and SOCS box containing 1)
- LAMB3 (laminin subunit beta 3)
- CST3 (cystatin C)
- CAV2 (caveolin 2)
- PPIC (peptidylprolyl isomerase C)
- ANXA2 (annexin A2)
- AVPI1 (arginine vasopressin induced 1)
- LGALS3 (galectin 3)
- CTSD (cathepsin D)
- KLF4 (KLF transcription factor 4)
- NNMT (nicotinamide N-methyltransferase)
- TGFBI (transforming growth factor beta induced)
- MYOF (myoferlin)
- AGPAT2 (1-acylglycerol-3-phosphate O-acyltransferase 2)
- TSPAN1 (tetraspanin 1)
- RNASE4 (ribonuclease A family member 4)
- FAM114A1 (family with sequence similarity 114 member A1)
- BTC (betacellulin)
- RHOD (ras homolog family member D)
- KRT7 (keratin 7)
- NECTIN2 (nectin cell adhesion molecule 2)
- PHLDA2 (pleckstrin homology like domain family A member 2)
- SDC4 (syndecan 4)
- CLTB (clathrin light chain B)
- NHERF2 (NHERF family PDZ scaffold protein 2)
- LMNA (lamin A/C)
- NBL1 (NBL1, DAN family BMP antagonist)
- HRCT1 (histidine rich carboxyl terminus 1)
- TAX1BP3 (Tax1 binding protein 3)
- LURAP1L (leucine rich adaptor protein 1 like)
- SQSTM1 (sequestosome 1)
- EPHA2 (EPH receptor A2)
- FOS (Fos proto-oncogene, AP-1 transcription factor subunit)
- S100A16 (S100 calcium binding protein A16)
- HSPB1 (heat shock protein family B (small) member 1)
- CDC42EP1 (CDC42 effector protein 1)
- CEBPD (CCAAT enhancer binding protein delta)
- ANG (angiogenin)
- TNFRSF12A (TNF receptor superfamily member 12A)
- MT2A (metallothionein 2A)
- IGFBP6 (insulin like growth factor binding protein 6)
- CD59 (CD59 molecule (CD59 blood group))
- EPAS1 (endothelial PAS domain protein 1)
- C19orf33 (chromosome 19 open reading frame 33)
- CAV1 (caveolin 1)
- LAPTM4A (lysosomal protein transmembrane 4 alpha)
- QSOX1 (quiescin sulfhydryl oxidase 1)
- EMP1 (epithelial membrane protein 1)
- GSN (gelsolin)
- MYO1C (myosin IC)
- MALL (mal, T cell differentiation protein like)
- PAPSS2 (3'-phosphoadenosine 5'-phosphosulfate synthase 2)
- TMEM54 (transmembrane protein 54)
- ID1 (inhibitor of DNA binding 1)
- RHOC (ras homolog family member C)
